Organism: Homo sapiens
Source: Enrichr library Rummagene signatures
Set type: gene sets mined from supplementary tables of open-access papers
Resource: https://rummagene.com/

Labelled up (974):
AADAT, ABCA1, ABCA12, ABCA13, ABHD17C, ABI3BP, ABLIM1, ABLIM3, ACOT13, ADA, ADAM28, ADAMDEC1, ADAMTS2, ADCY2, ADGB, ADH7, ADM, ADORA3, AFAP1, AFF2, AGAP1, AGR2, AGR3, AIF1, AIM2,
AK4, AK4P3, AKAP14, AKAP6, ALMS1, ALOX15, ALOX15B, ALPL, ALS2CL, ANK3, ANKRD22, ANKRD29, ANKRD33B, ANKRD66, ANKUB1, APLF, APOBEC4, AQP5, ARHGAP11A, ARHGAP12, ARHGAP21, ARHGAP29, ARHGAP42, ARHGAP5, ARHGEF12,
ARHGEF38, ARID5B, ARL3, ARL6, ARMC3, ARRDC3, ASGR2, ASS1, ATAD2B, ATOSA, ATOX1, ATP10B, ATP12A, ATP8B1, ATP8B4, B3GALT5, BACE2, BAIAP2L1, BASP1, BCAS1, BDKRB2, BDP1, BEND5, BEND7, BFSP1,
BICD1, BIRC3, BLVRB, BMAL2, BMP2K, BMP3, BMPR1B, BNIP3, BPIFA1, BPIFB1, BTBD7, C6, CAMK2N1, CAMKMT, CAPN5, CCDC138, CCDC146, CCDC30, CCDC33, CCDC7, CCDC74A, CCDC74B, CCDC80, CCDC88C, CCL18,
CCL2, CCL3, CCL3L1, CCL3L3, CCL4, CCL4L1, CCL4L2, CCL5, CCL7, CCNB3, CCND1, CCNO, CD177, CD180, CD24, CD300E, CD300LB, CD38, CDC14B, CDC14C, CDC50B, CDH26, CDKN2A, CDKN2B, CEACAM1,
CEACAM5, CEACAM6, CEACAM7, CEBPD, CENATAC, CEP112, CEP20, CERKL, CFAP263, CFH, CFTR, CGNL1, CH25H, CHCHD10, CHL1, CHP2, CHST15, CHST9, CIBAR2, CKB, CKS2, CLCA2, CLCA4, CLDN16, CLDN18,
CLDN3, CLIC5, CLIC6, CLU, CLXN, CMBL, CMKLR1, CMTM4, CMYA5, CNFN, CNN3, CNTD1, CNTN1, CNTN5, COBL, COBLL1, COLGALT2, COX6A1, COX7C, CP, CREB3L1, CREM, CRNN, CRYM, CSTA,
CSTB, CTSE, CTTN, CWC27, CXCL1, CXCL11, CXCL17, CXCL2, CXCL3, CXCL5, CXCL6, CYBRD1, CYP19A1, CYP1B1, DAB2IP, DCAKD, DDAH1, DEPTOR, DGKE, DHRS9, DIO2, DLG3, DLG5, DMKN, DMTN,
DNAAF11, DNAH2, DNAH6, DNAH9, DNAI3, DNAI4, DNALI1, DNPH1, DOCK5, DOCK9, DPYSL3, DRC1, DSG2, DSP, DUOX1, DUOX2, DUSP16, DYNLRB2, DYSF, EAF2, ECM1, EDNRB, EEF1A1, EEF1A1P5, EFHB,
EFHD1, EFNA1, EGFR, EGR1, EGR3, EHF, EIF4E3, ELF3, ELF5, ELK3, EMB, EMP1, EMP2, ENAH, ENKUR, ENTPD3, EPB41L4B, EPCAM, EPS8, ERBB3, ERBB4, ERC1, EREG, ERICH5, ESAM,
ESRP1, ETV2, EVA1C, EXPH5, EXT1, EYA1, EYA4, F13A1, F3, FAIM, FAM114A1, FAM117B, FAM133A, FAM133B, FAM20A, FAM216B, FAM222A, FAM229B, FAM81B, FANK1, FAT1, FBLN5, FBXL13, FBXO36, FBXO48,
FER1L6, FERMT2, FGD4, FGD6, FGF14, FGFR2, FHL2, FLRT3, FLT3, FMN1, FMO2, FMO3, FNBP1L, FNIP2, FOSL1, FOXA1, FOXP2, FOXQ1, FREM2, FRK, FRMD3, FZD6, G0S2, GABRP, GADD45A,
GAL3ST4, GALNT3, GALNT5, GAN, GARNL3, GATAD2B, GCH1, GCNT3, GCNT4, GDAP1, GIMAP5, GIMAP7, GINS3, GJB3, GKN2, GLDC, GNAI1, GNAL, GNGT2, GPR84, GPRC5A, GPX2, GRAMD1C, GRHL2, GRIK2,
GRIP1, GSTA1, GSTA2, GSTA3, GSTA5, GULP1, GZMB, GZMH, H1-3, H2AC20, H2AC21, H2AC4, H2AC8, H2BC13, H2BC5, HDAC8, HES1, HESX1, HEY1, HIF1A, HIVEP2, HOMER1, HOMER2, HOMER3, HOOK1,
HOPX, HOXB2, HRH2, HS3ST1, HS3ST2, HSPB8, HTRA1, HUNK, HYDIN, IDO1, IFI27, IFI27L1, IFI27L2, IFITM1, IFITM2, IFITM3, IGF2BP2, IGF2BP3, IGFBP5, IGFBP7, IGSF6, IL10, IL1R1, IL1R2, IL2RA,
IL33, IL33R, IL36G, IL36RN, IL5RA, INPP4B, IQUB, IRX3, ISG15, ISG20, ITGA10, ITGA2, JADE3, JARID2, KANK1, KCNJ1, KCNN3, KCTD1, KHDRBS3, KIF21A, KIF24, KLF5, KLHDC7B, KLHDC9, KLHL5,
KLK10, KLK11, KRT13, KRT15, KRT17, KRT18, KRT19, KRT5, KRT7, KRT78, KRT8, KRT80, LAG3, LAMP3, LARP1B, LCA5, LCN2, LDHAL6A, LDHAL6B, LDLRAD1, LIFR, LIMCH1, LMCD1, LMNTD1, LMO2,
LMO3, LMO7, LNX1, LRIG3, LRRC18, LRRC4, LRRC46, LRRC71, LSM12, LURAP1L, LZTS3, MAGI3, MAK, MAL, MAL2, MANSC4, MAOA, MAP1B, MAP3K19, MAP3K9, MAP4K3, MAP6, MAP7, MAP9, MAPK10,
MAPK8IP1, MARCKS, MBNL2, MBOAT2, MCC, MCF2L, MCTP2, MDM2, MECOM, MED21, MEF2C, MEIS1, MERTK, MET, METTL23, MID1, MIEN1, MIPOL1, MLLT3, MMP1, MORN5, MPP7, MRPL36, MS4A2, MS4A8,
MSMB, MT1X, MT2A, MT3, MTRF1L, MTSS1, MTURN, MTUS1, MUC1, MUC13, MUC15, MUC16, MUC4, MUC5AC, MUC5B, MXD1, MXRA7, MYH10, MYO10, MYO1B, MYO1D, MYO5B, MYO5C, MYRIP, MZB1,
MZT2A, MZT2B, NAALADL2, NAV2, NCCRP1, NCKAP1, NDRG2, NDUFA6, NDUFB2, NDUFB4, NDUFV3, NEB, NEBL, NEDD4L, NEK10, NEK2, NEK3, NET1, NEURL1B, NFAT5, NFIA, NFIB, NHERF2, NHSL1, NHSL2,
NINJ1, NINL, NKX3-1, NME5, NME9, NMNAT2, NOS2, NPAS2, NPDC1, NR2F6, NR4A2, NT5DC2, NT5E, NTN4, NUDT4, NXN, OCLN, ODAD2, ODAD4, OLFML2B, OLFML3, OMG, OSBPL6, OSMR, OTUD7B,
OXCT1, PALLD, PALMD, PANK1, PARD3, PARD3B, PARD6B, PARP11, PARVA, PAWR, PAX9, PBX1, PCDH1, PCLO, PCP4L1, PDCD10, PDGFA, PDZD2, PEAK1, PEG10, PERP, PFN2, PGAP4, PHACTR2, PHC3,
PIGR, PIH1D2, PIK3R3, PIP, PIP5K1B, PITX1, PKIB, PKP4, PLA2G7, PLAG1, PLAT, PLCB4, PLCE1, PLCH1, PLCXD2, PLEKHA5, PLEKHG1, PLEKHG2, PLEKHS1, PLK2, PLS1, PLS3, PLXNC1, PMAIP1, PNRC1,
PODXL, POF1B, POLR2L, POU2AF1, POU2F1, POU5F2, PPIL6, PPL, PPP1R10, PPP1R14C, PPP1R1A, PPP1R3C, PPP1R9A, PRDM1, PRKAA2, PRKCB, PROK2, PROM1, PRSS16, PRSS23, PSCA, PSG1, PSG3, PSG4, PSG6,
PSG7, PSG8, PSG9, PSTK, PTEN, PTGFR, PTGS2, PTK2, PTN, PTPN13, PTPN14, PTPN3, PTPRF, PTPRN2, PTPRZ1, QSER1, RAB25, RAB27B, RAB36, RAB3D, RAB3IL1, RAB40A, RAB40AL, RAB40B, RAI14,
RALGPS2, RAPH1, RARB, RASEF, RASGRF2, RASGRP3, RASSF2, RASSF6, RASSF9, RBFOX2, RBP1, RBPMS, REPS2, RGL1, RGS1, RGS2, RGS22, RGS7BP, RHCG, RHOBTB3, RICTOR, RIMS1, RNASE1, RNASE2, RNASE3,
RND3, RNF152, RNF180, RNF212, ROBO1, ROPN1L, RP1, RPH3A, RPL11, RPL12, RPL13A, RPL14, RPL15, RPL18A, RPL19, RPL21, RPL23, RPL23A, RPL24, RPL27, RPL27A, RPL30, RPL31, RPL35A, RPL37,
RPL37A, RPL37AP8, RPL38, RPL39, RPL5, RPL6, RPL7, RPL7A, RPL9, RPLP2, RPS11, RPS12, RPS13, RPS14, RPS15, RPS15A, RPS16, RPS18, RPS2, RPS20, RPS24, RPS25, RPS26, RPS26P11, RPS27,
RPS27A, RPS29, RPS3A, RPS4X, RPS7, RPS8, RPSA, RPSA2, RPTN, RRAS2, RSAD2, RSPH1, RSPH4A, RSPH9, RUNX2, RYBP, S100A14, S100A16, S100A8, SACK1B, SACK1D, SAMD12, SAMSN1, SATB1, SCEL,
SCGB1A1, SCGB3A1, SCGB3A2, SCIN, SCNN1A, SCUBE3, SDC1, SDC2, SDCBP2, SDS, SEC61G, SELENBP1, SELL, SEMA3A, SEMA6A, SERPINB11, SERPINB2, SERPINB3, SERPINB4, SERPINB5, SERPINF1, SETBP1, SFTPA1, SFTPA2, SFTPB,
SFTPC, SGCE, SGPP2, SGSM1, SH3BGRL2, SH3D19, SH3RF1, SH3RF2, SHISA6, SIGLEC10, SIGLEC11, SIGLEC16, SIX1, SIX2, SIX4, SKA3, SLAMF6, SLAMF7, SLC15A2, SLC16A7, SLC22A23, SLC25A23, SLC25A4, SLC27A2, SLC2A1,
SLC2A5, SLC30A4, SLC34A2, SLC35F3, SLC40A1, SLC44A4, SLC4A4, SLC6A14, SLC7A2, SLC9A9, SLCO2A1, SLITRK6, SLPI, SLX4IP, SMAD3, SMIM20, SMIM3, SMPDL3A, SNTN, SOCS7, SORBS2, SOX2, SOX21, SP110, SPAG16,
SPAG17, SPAG6, SPATA17, SPATA18, SPDEF, SPECC1, SPEF2, SPINK5, SPINK7, SPP1, SPRR1A, SPRR1B, SPRR3, SPRY2, SPTBN1, SRGAP1, SRGAP3, SSBP2, ST6GALNAC1, ST8SIA4, STAB1, STAP2, STARD10, STARD13, STEAP4,
STIL, STK33, STOX1, STRBP, STX19, STXBP6, SULF2, SVEP1, SYBU, SYDE2, SYNPO, SYNPO2, SYNRG, SYT17, SYTL2, SYTL5, TAB2, TACC2, TACSTD2, TADA2A, TANC1, TBC1D8B, TC2N, TCEA3, TCF4,
TCP11L2, TDRD6, TEAD1, TEKT1, TEKT2, TET1, TET2, TEX26, TEX9, TFF1, TFF3, TFPI, TGFB2, THRB, TIMM8B, TJP1, TLN2, TM4SF1, TMC5, TMEM154, TMEM232, TMEM45A, TMEM71, TMPRSS11B, TMPRSS11D,
TMPRSS11E, TMPRSS2, TMPRSS3, TMPRSS4, TNFRSF19, TNFSF10, TNFSF15, TNS4, TOM1L1, TOX3, TP53INP2, TP63, TPCN1, TPD52, TPM1, TPRG1, TPST1, TRIM2, TRIM24, TRIM29, TRIM69, TRIM7, TRPS1, TSGA10, TSHZ2,
TSPAN1, TSPAN13, TSPAN6, TSPAN8, TSTD1, TTC22, TTC29, TTC39A, TTC9, TUSC3, UBE3D, UCHL1, ULK4, UPK1B, UQCC5, UQCR10, USP51, USP53, UTRN, UTS2, VAMP5, VDAC2, VEPH1, VGLL1, VTCN1,
VWA3A, VWA3B, WDR38, WDR49, WFDC2, WIPI1, WNT2B, WWC1, XRRA1, YAP1, YES1, ZBBX, ZBTB16, ZBTB20, ZC3H12C, ZC3H12D, ZC3HAV1L, ZEB1, ZEB2, ZFP1, ZFX, ZFYVE9, ZNF750, ZNRF1

Set: PMC7439834-mmc2.xlsx-YONG-XIONG SARS-COV-2 BALF 1 UP-Unnamed 1
Study: PMC7439834
